Transcription factor: SP4 (Sp4 transcription factor) (part 4 of 4)
Species: Homo sapiens
Database: TFLink, small- and large-scale evidence

Targets, continued:
SLC19A2, SLC1A2, SLC1A3, SLC1A4, SLC1A5, SLC1A6, SLC20A1, SLC20A2, SLC22A11, SLC22A15, SLC22A23, SLC22A31, SLC22A4, SLC22A5, SLC23A2, SLC24A1, SLC24A2, SLC24A3, SLC24A4, SLC25A1, SLC25A10, SLC25A11, SLC25A12, SLC25A14, SLC25A15,
SLC25A16, SLC25A17, SLC25A18, SLC25A19, SLC25A20, SLC25A22, SLC25A23, SLC25A25, SLC25A26, SLC25A27, SLC25A28, SLC25A29, SLC25A3, SLC25A30, SLC25A32, SLC25A33, SLC25A35, SLC25A36, SLC25A37, SLC25A38, SLC25A39, SLC25A4, SLC25A40, SLC25A42, SLC25A44,
SLC25A45, SLC25A5, SLC25A51, SLC25A6, SLC26A11, SLC26A2, SLC26A5, SLC26A6, SLC27A1, SLC27A2, SLC27A3, SLC27A4, SLC27A5, SLC27A6, SLC29A1, SLC29A2, SLC29A3, SLC29A4, SLC2A1, SLC2A10, SLC2A11, SLC2A12, SLC2A13, SLC2A3, SLC2A4,
SLC2A4RG, SLC2A6, SLC2A8, SLC2A9, SLC30A1, SLC30A10, SLC30A3, SLC30A5, SLC30A6, SLC30A7, SLC31A1, SLC31A2, SLC32A1, SLC33A1, SLC33A2, SLC34A3, SLC35A1, SLC35A2, SLC35A3, SLC35A4, SLC35A5, SLC35B1, SLC35B2, SLC35B3, SLC35B4,
SLC35C1, SLC35D1, SLC35D4, SLC35E1, SLC35E2B, SLC35E3, SLC35E4, SLC35F1, SLC35F2, SLC35F3, SLC35F5, SLC35F6, SLC35G1, SLC35G2, SLC35H1, SLC36A1, SLC36A4, SLC37A1, SLC37A3, SLC38A1, SLC38A10, SLC38A12, SLC38A2, SLC38A6, SLC38A7,
SLC38A8, SLC38A9, SLC39A1, SLC39A10, SLC39A11, SLC39A13, SLC39A14, SLC39A2, SLC39A3, SLC39A4, SLC39A5, SLC39A6, SLC39A7, SLC39A8, SLC3A2, SLC41A1, SLC41A2, SLC41A3, SLC43A1, SLC43A2, SLC44A1, SLC44A2, SLC44A3, SLC45A3, SLC45A4,
SLC46A1, SLC46A3, SLC47A2, SLC48A1, SLC49A4, SLC4A1, SLC4A11, SLC4A1AP, SLC4A2, SLC4A3, SLC4A7, SLC4A8, SLC50A1, SLC52A1, SLC52A2, SLC5A2, SLC5A3, SLC5A5, SLC5A6, SLC60A1, SLC60A2, SLC61A1, SLC66A1, SLC66A1LP, SLC66A2,
SLC66A3, SLC67A1, SLC67A2, SLC68A1, SLC6A1, SLC6A12, SLC6A13, SLC6A15, SLC6A17, SLC6A6, SLC6A8, SLC6A9, SLC71A1, SLC71A2, SLC71A3P, SLC75A1, SLC7A1, SLC7A2, SLC7A3, SLC7A5, SLC7A6, SLC7A6OS, SLC7A7, SLC7A8, SLC8A2,
SLC8B1, SLC9A1, SLC9A2, SLC9A5, SLC9A6, SLC9A7, SLC9A8, SLC9B1, SLC9D1, SLCO2A1, SLCO3A1, SLCO4A1, SLCO4C1, SLF2, SLFN11, SLFN13, SLFN5, SLIT1, SLIT2, SLITRK5, SLK, SLTM, SLU7, SLX4, SLX4IP,
SLX9, SMAD1, SMAD2, SMAD3, SMAD4, SMAD5, SMAD6, SMAD7, SMAGP, SMAP1, SMAP2, SMARCA2, SMARCA4, SMARCA5, SMARCAD1, SMARCAL1, SMARCB1, SMARCC1, SMARCC2, SMARCD1, SMARCD2, SMARCD3, SMARCE1, SMC1A, SMC1B,
SMC2, SMC3, SMC4, SMC5, SMC6, SMCHD1, SMCO4, SMCR8, SMDT1, SMG1, SMG5, SMG6, SMG7, SMG8, SMG9, SMIM1, SMIM10L2A, SMIM10L2B, SMIM12, SMIM13, SMIM14, SMIM15, SMIM19, SMIM20, SMIM24,
SMIM26, SMIM29, SMIM30, SMIM7, SMIM8, SMKR1, SMNDC1, SMO, SMOC1, SMOC2, SMOX, SMPD1, SMPD2, SMPD3, SMPD4, SMPDL3B, SMS, SMTN, SMTNL2, SMU1, SMURF2, SMYD4, SMYD5, SNAI1, SNAI3,
SNAP23, SNAP25, SNAP29, SNAP47, SNAP91, SNAPC2, SNAPC3, SNAPC4, SNAPC5, SNAPIN, SNCA, SNCAIP, SNCB, SNCG, SND1, SNED1, SNF8, SNIP1, SNN, SNPH, SNRK, SNRNP200, SNRNP25, SNRNP27, SNRNP35,
SNRNP40, SNRNP48, SNRNP70, SNRPA, SNRPA1, SNRPB, SNRPB2, SNRPC, SNRPD1, SNRPD2, SNRPD3, SNRPE, SNRPF, SNRPG, SNRPN, SNTA1, SNTB2, SNTG2, SNU13, SNUPN, SNURF, SNW1, SNX1, SNX11, SNX12,
SNX13, SNX15, SNX17, SNX18, SNX19, SNX2, SNX21, SNX22, SNX24, SNX25, SNX27, SNX29, SNX3, SNX30, SNX31, SNX32, SNX33, SNX5, SNX6, SNX7, SNX8, SOAT1, SOBP, SOCS1, SOCS2,
SOCS3, SOCS4, SOCS5, SOCS6, SOCS7, SOD1, SOD2, SOHLH2, SON, SORBS1, SORBS3, SORD, SORT1, SOS1, SOS2, SOST, SOWAHA, SOWAHB, SOWAHC, SOWAHD, SOX10, SOX11, SOX12, SOX13, SOX18,
SOX2, SOX21, SOX3, SOX5, SOX6, SOX7, SOX8, SOX9, SP1, SP110, SP2, SP3, SP4, SP5, SP6, SP7, SP8, SPA17, SPACA5, SPACA6, SPACA9, SPACDR, SPAG1, SPAG16, SPAG17,
SPAG4, SPAG5, SPAG7, SPAG8, SPAG9, SPARC, SPAST, SPATA1, SPATA13, SPATA17, SPATA20, SPATA24, SPATA2L, SPATA31J1, SPATA32, SPATA33, SPATA4, SPATA6, SPATA7, SPATC1L, SPATS2, SPATS2L, SPC24, SPC25, SPCS1,
SPCS2, SPCS3, SPDL1, SPECC1, SPECC1L, SPEG, SPEN, SPESP1, SPG11, SPG21, SPG7, SPHK1, SPHK2, SPIDR, SPIN1, SPIN2B, SPIN3, SPIN4, SPINDOC, SPINK9, SPINT1, SPINT2, SPIRE1, SPIRE2, SPMAP2L,
SPMIP4, SPMIP5, SPMIP6, SPMIP8, SPNS1, SPNS2, SPOCD1, SPON1, SPOP, SPOPL, SPOUT1, SPPL2A, SPPL2B, SPPL3, SPR, SPRED1, SPRED2, SPRED3, SPRING, SPRTN, SPRY1, SPRY2, SPRY3, SPRY4, SPRYD3,
SPRYD4, SPRYD7, SPSB1, SPSB2, SPSB3, SPSB4, SPTAN1, SPTB, SPTBN1, SPTBN4, SPTLC1, SPTLC2, SPTSSA, SPTSSB, SPTY2D1, SQLE, SQOR, SQSTM1, SRA1, SRBD1, SRC, SRCAP, SRCIN1, SRD5A1, SRD5A3,
SREBF1, SREBF2, SREK1, SRF, SRFBP1, SRGAP1, SRGAP2, SRGAP2B, SRGAP2C, SRGAP3, SRI, SRL, SRM, SRMS, SRP14, SRP19, SRP68, SRP72, SRP9, SRPK1, SRPK2, SRPRA, SRPX, SRR, SRRD,
SRRM1, SRRM2, SRRM3, SRRM4, SRRM5, SRRT, SRSF1, SRSF11, SRSF2, SRSF3, SRSF4, SRSF5, SRSF6, SRSF7, SRSF9, SRXN1, SS18, SS18L1, SS18L2, SSB, SSBP1, SSBP2, SSBP3, SSBP4, SSC4D,
SSH1, SSH2, SSH3, SSNA1, SSPN, SSR1, SSR3, SSR4, SSTR1, SSTR2, SSTR5, SSU72, SSX2IP, ST13, ST14, ST20, ST3GAL1, ST3GAL2, ST3GAL3, ST3GAL4, ST3GAL5, ST3GAL6, ST6GAL1, ST6GAL2, ST6GALNAC2,
ST6GALNAC3, ST6GALNAC4, ST6GALNAC5, ST6GALNAC6, ST7, ST8SIA2, ST8SIA4, ST8SIA6, STAC, STAC2, STAG1, STAG2, STAG3, STAM, STAM2, STAMBP, STAMBPL1, STAP2, STARD10, STARD13, STARD3, STARD4, STARD5, STARD6, STARD7,
STARD8, STARD9, STAT1, STAT2, STAT3, STAT6, STAU1, STAU2, STC2, STEAP1, STEAP1B, STEAP2, STEAP3, STEAP4, STEEP1, STIL, STIM1, STIM2, STIMATE, STIMATE-MUSTN1, STING1, STIP1, STK10, STK11, STK11IP,
STK16, STK17A, STK24, STK25, STK26, STK3, STK32A, STK32B, STK32C, STK33, STK35, STK36, STK38, STK38L, STK4, STK40, STKLD1, STMN1, STMN3, STMP1, STN1, STOM, STOML1, STOML2, STON1,
STON2, STOX1, STOX2, STPG1, STPG2, STRA6, STRADA, STRADB, STRAP, STRBP, STRIP1, STRIP2, STRN, STRN3, STRN4, STT3A, STT3B, STUB1, STUM, STX10, STX11, STX12, STX16, STX16-NPEPL1, STX17,
STX18, STX1B, STX2, STX3, STX4, STX5, STX6, STX7, STX8, STXBP1, STXBP2, STXBP3, STXBP4, STXBP5, STXBP5L, STYK1, STYX, STYXL1, SUB1, SUCLA2, SUCLG1, SUCLG2, SUCO, SUDS3, SUFU,
SUGCT, SUGP1, SUGP2, SUGT1, SULF1, SULF2, SULT1A2, SUMF1, SUMF2, SUMO1, SUMO2, SUN1, SUN2, SUOX, SUPT16H, SUPT20H, SUPT3H, SUPT4H1, SUPT5H, SUPT6H, SUPT7L, SUPV3L1, SURF1, SURF2, SURF4,
SURF6, SUSD2, SUSD3, SUSD4, SUSD5, SUSD6, SUV39H1, SUV39H2, SUZ12, SV2A, SV2C, SVBP, SVIL, SVIP, SVOP, SWAP70, SWI5, SWSAP1, SWT1, SYAP1, SYBU, SYCE1L, SYCE2, SYCE3, SYCN,
SYCP2, SYCP2L, SYDE1, SYDE2, SYF2, SYK, SYMPK, SYN1, SYN2, SYN3, SYNC, SYNCRIP, SYNDIG1, SYNE1, SYNE2, SYNGAP1, SYNGR1, SYNGR2, SYNGR3, SYNGR4, SYNJ1, SYNJ2, SYNM, SYNPO, SYNPO2,
SYNRG, SYP, SYPL1, SYPL2, SYS1, SYS1-DBNDD2, SYT11, SYT12, SYT14, SYT17, SYT2, SYT3, SYT4, SYT5, SYT6, SYT7, SYT9, SYTL1, SYTL2, SYTL4, SYVN1, SZRD1, SZT2, TAB1, TAB2,
TAB3, TAC1, TAC3, TACC2, TACC3, TACO1, TADA1, TADA3, TAF1, TAF10, TAF11, TAF12, TAF15, TAF1B, TAF1C, TAF1D, TAF2, TAF3, TAF4, TAF4B, TAF5, TAF5L, TAF6, TAF6L, TAF7,
TAF8, TAF9, TAF9B, TAFA2, TAFA3, TAFAZZIN, TAGLN, TAGLN2, TAGLN3, TALDO1, TAMALIN, TAMM41, TANC1, TANGO2, TANGO6, TAOK1, TAOK2, TAOK3, TAP1, TAP2, TAPBP, TARBP1, TARBP2, TARDBP, TARS1,
TARS2, TARS3, TAS1R1, TAS2R14, TASOR, TASOR2, TASP1, TATDN1, TATDN2, TATDN3, TAX1BP1, TAX1BP3, TBC1D1, TBC1D10A, TBC1D10B, TBC1D10C, TBC1D12, TBC1D13, TBC1D14, TBC1D15, TBC1D16, TBC1D17, TBC1D19, TBC1D2, TBC1D20,
TBC1D22A, TBC1D22B, TBC1D23, TBC1D24, TBC1D25, TBC1D2B, TBC1D31, TBC1D4, TBC1D7, TBC1D8, TBC1D8B, TBC1D9, TBC1D9B, TBCA, TBCB, TBCC, TBCCD1, TBCD, TBCE, TBCEL, TBCK, TBK1, TBKBP1, TBL1X, TBL1XR1,
TBL1Y, TBL2, TBL3, TBP, TBPL1, TBX10, TBX18, TBX2, TBX3, TBX5, TBX6, TBXA2R, TBXAS1, TBXT, TC2N, TCAF1, TCAF2C, TCAIM, TCAP, TCEA1, TCEA2, TCEAL1, TCEAL9, TCEANC, TCEANC2,
TCERG1, TCF12, TCF19, TCF20, TCF23, TCF24, TCF25, TCF3, TCF4, TCF7, TCF7L1, TCF7L2, TCFL5, TCHP, TCIRG1, TCN2, TCOF1, TCP1, TCP11L1, TCP11L2, TCTA, TCTN1, TCTN2, TCTN3, TDG,
TDH, TDP1, TDP2, TDRD3, TDRD7, TDRKH, TDRP, TEAD1, TEAD2, TEAD3, TEAD4, TEC, TECPR1, TECPR2, TECR, TEDC1, TEDC2, TEF, TEFM, TEKT2, TEKT3, TELO2, TEN1, TENM3, TENM4,
TENT2, TENT4A, TENT4B, TENT5A, TENT5B, TENT5C, TENT5D, TEP1, TEPSIN, TERF1, TERF2, TERF2IP, TERT, TESC, TESK1, TESK2, TESMIN, TET1, TET2, TET3, TEX10, TEX14, TEX15, TEX2, TEX22,
TEX261, TEX30, TEX38, TEX9, TFAP2A, TFAP2C, TFAP4, TFB1M, TFB2M, TFCP2, TFCP2L1, TFDP1, TFDP2, TFE3, TFEB, TFG, TFIP11, TFPI, TFPI2, TFPT, TFR2, TFRC, TGDS, TGFA, TGFB1,
TGFB1I1, TGFBR1, TGFBR2, TGFBR3, TGFBR3L, TGIF1, TGIF2, TGIF2-RAB5IF, TGM1, TGM2, TGOLN2, TGS1, THADA, THAP1, THAP10, THAP11, THAP12, THAP2, THAP3, THAP4, THAP5, THAP6, THAP7, THAP8, THAP9,
THBD, THBS1, THBS3, THBS4, THEM4, THEM6, THEMIS2, THG1L, THNSL1, THOC1, THOC2, THOC3, THOC5, THOC6, THOC7, THOP1, THRA, THRAP3, THRB, THSD1, THSD4, THSD7A, THSD8, THTPA, THUMPD1,
THUMPD2, THUMPD3, THYN1, TIA1, TIAL1, TIAM1, TIAM2, TICAM1, TICAM2, TICRR, TIFA, TIGAR, TIGD1, TIGD2, TIGD3, TIGD4, TIGD5, TIGD6, TIGD7, TIMCC, TIMELESS, TIMM10, TIMM10B, TIMM13, TIMM17A,
TIMM17B, TIMM21, TIMM22, TIMM29, TIMM44, TIMM50, TIMM8A, TIMM9, TIMMDC1, TIMP1, TIMP2, TIMP3, TINAGL1, TINCR, TINF2, TIPARP, TIPE1, TIPE2, TIPE3, TIPIN, TIPRL, TIRAP, TJAP1, TJP1, TJP2,
TJP3, TK1, TK2, TKFC, TKT, TLCD1, TLCD2, TLCD3A, TLCD3B, TLCD4, TLCD4-RWDD3, TLCD5, TLE1, TLE2, TLE3, TLE4, TLE5, TLE6, TLK1, TLK2, TLL2, TLN1, TLN2, TLNRD1, TLR1,
TLR5, TLR6, TLX1, TLX3, TM2D1, TM2D2, TM2D3, TM7SF2, TM7SF3, TM9SF1, TM9SF2, TM9SF3, TM9SF4, TMA16, TMA7, TMBIM1, TMBIM6, TMC4, TMC6, TMC7, TMC8, TMCC1, TMCC2, TMCC3, TMCO1,
TMCO4, TMCO6, TMED1, TMED10, TMED2, TMED3, TMED4, TMED5, TMED7, TMED9, TMEFF1, TMEFF2, TMEM101, TMEM102, TMEM105, TMEM106A, TMEM106B, TMEM106C, TMEM107, TMEM108, TMEM109, TMEM11, TMEM115, TMEM116, TMEM117,
TMEM120A, TMEM120B, TMEM121, TMEM121B, TMEM123, TMEM126A, TMEM126B, TMEM128, TMEM129, TMEM130, TMEM131, TMEM131L, TMEM132A, TMEM132B, TMEM132D, TMEM132E, TMEM134, TMEM135, TMEM138, TMEM141, TMEM143, TMEM144, TMEM145, TMEM147, TMEM14A,
TMEM14B, TMEM14C, TMEM150A, TMEM151B, TMEM158, TMEM160, TMEM161A, TMEM161B, TMEM163, TMEM164, TMEM165, TMEM167A, TMEM167B, TMEM168, TMEM169, TMEM170A, TMEM170B, TMEM175, TMEM177, TMEM178B, TMEM179, TMEM179B, TMEM18, TMEM181, TMEM182,
TMEM183A, TMEM184A, TMEM184B, TMEM184C, TMEM185A, TMEM185B, TMEM186, TMEM187, TMEM191B, TMEM191C, TMEM192, TMEM198, TMEM200A, TMEM200B, TMEM200C, TMEM201, TMEM203, TMEM204, TMEM205, TMEM208, TMEM209, TMEM210, TMEM214, TMEM215, TMEM217,
TMEM218, TMEM219, TMEM220, TMEM221, TMEM222, TMEM223, TMEM229A, TMEM230, TMEM231, TMEM232, TMEM234, TMEM238, TMEM242, TMEM245, TMEM248, TMEM25, TMEM250, TMEM253, TMEM254, TMEM255A, TMEM255B, TMEM256, TMEM256-PLSCR3, TMEM259, TMEM26,
TMEM263, TMEM265, TMEM267, TMEM268, TMEM272, TMEM278, TMEM33, TMEM35B, TMEM37, TMEM38A, TMEM38B, TMEM39A, TMEM41A, TMEM41B, TMEM42, TMEM43, TMEM44, TMEM45A, TMEM47, TMEM50B, TMEM51, TMEM52, TMEM53, TMEM59, TMEM59L,
TMEM60, TMEM62, TMEM63A, TMEM63B, TMEM63C, TMEM64, TMEM65, TMEM67, TMEM68, TMEM69, TMEM70, TMEM74, TMEM74B, TMEM79, TMEM80, TMEM82, TMEM86A, TMEM87A, TMEM87B, TMEM8B, TMEM9, TMEM91, TMEM92, TMEM94, TMEM97,
TMEM98, TMEM9B, TMIE, TMOD3, TMPO, TMPPE, TMPRSS2, TMSB10, TMSB15A, TMSB15B, TMSB4X, TMTC1, TMTC2, TMTC3, TMTC4, TMUB1, TMUB2, TMX1, TMX2, TMX3, TMX4, TNC, TNFAIP1, TNFAIP2, TNFAIP3,
TNFAIP8, TNFRSF10A, TNFRSF10B, TNFRSF10D, TNFRSF11A, TNFRSF12A, TNFRSF13C, TNFRSF19, TNFRSF1A, TNFRSF1B, TNFRSF21, TNFRSF25, TNFRSF4, TNFRSF6B, TNFSF12, TNFSF13, TNFSF9, TNIK, TNIP1, TNIP2, TNK1, TNK2, TNKS, TNKS2, TNNC1,
TNNC2, TNNI3, TNNI3K, TNNT1, TNNT2, TNPO1, TNPO2, TNPO3, TNRC18, TNRC6A, TNRC6B, TNRC6C, TNS1, TNS2, TNS4, TNXB, TOB1, TOB2, TOE1, TOGARAM1, TOLLIP, TOM1, TOM1L1, TOM1L2, TOMM20,
TOMM20L, TOMM22, TOMM34, TOMM40, TOMM40L, TOMM5, TOMM6, TOMM70, TONSL, TOP1, TOP1MT, TOP2A, TOP2B, TOP3A, TOP3B, TOP6BL, TOPORS, TOR1A, TOR1AIP1, TOR1AIP2, TOR1B, TOR2A, TOR4A, TOX, TOX2,
TOX4, TP53, TP53BP1, TP53BP2, TP53I11, TP53I13, TP53I3, TP53INP2, TP53RK, TP53TG5, TP73, TPBG, TPBGL, TPCN1, TPCN2, TPD52, TPD52L1, TPD52L2, TPGS1, TPGS2, TPH2, TPI1, TPK1, TPM1, TPM2,
TPM3, TPM4, TPMT, TPP1, TPP2, TPPP, TPPP3, TPR, TPRA1, TPRG1L, TPRKB, TPRN, TPST1, TPST2, TPT1, TPX2, TRA2A, TRA2B, TRABD, TRABD2A, TRABD2B, TRADD, TRAF1, TRAF2, TRAF3IP2,
TRAF4, TRAF6, TRAF7, TRAFD1, TRAIP, TRAK1, TRAK2, TRAM1, TRAM2, TRAP1, TRAPPC1, TRAPPC10, TRAPPC11, TRAPPC12, TRAPPC13, TRAPPC14, TRAPPC2, TRAPPC2B, TRAPPC2L, TRAPPC3, TRAPPC4, TRAPPC5, TRAPPC6A, TRAPPC6B, TRAPPC8,
TRAPPC9, TRBV6-7, TRDMT1, TRERF1, TREX1, TREX2, TRGV1, TRIAP1, TRIB1, TRIB2, TRIB3, TRIM11, TRIM13, TRIM14, TRIM2, TRIM21, TRIM24, TRIM25, TRIM26, TRIM27, TRIM28, TRIM29, TRIM3, TRIM32, TRIM33,
TRIM35, TRIM36, TRIM37, TRIM39, TRIM41, TRIM45, TRIM46, TRIM47, TRIM52, TRIM56, TRIM58, TRIM59, TRIM62, TRIM65, TRIM66, TRIM67, TRIM68, TRIM7, TRIM71, TRIM8, TRIM9, TRIO, TRIOBP, TRIP10, TRIP12,
TRIP13, TRIP4, TRIP6, TRIQK, TRIR, TRIT1, TRMO, TRMT1, TRMT10B, TRMT10C, TRMT11, TRMT112, TRMT13, TRMT1L, TRMT2A, TRMT44, TRMT5, TRMT6, TRMT61B, TRMT9B, TRMU, TRNAU1AP, TRNP1, TRNT1, TRO,
TROAP, TRPA1, TRPC1, TRPC4, TRPC4AP, TRPM2, TRPM4, TRPM7, TRPS1, TRPT1, TRPV4, TRRAP, TRUB1, TRUB2, TSACC, TSC1, TSC2, TSC22D1, TSC22D2, TSC22D3, TSC22D4, TSEN15, TSEN2, TSEN34, TSEN54,
TSFM, TSG101, TSGA10, TSHR, TSHZ2, TSHZ3, TSKU, TSLIG1, TSLIG2, TSLIG3A, TSLIG3B, TSLIG3C, TSLP, TSN, TSNARE1, TSNAX, TSNAX-DISC1, TSNAXIP1, TSPAN10, TSPAN11, TSPAN13, TSPAN14, TSPAN15, TSPAN17, TSPAN2,
TSPAN3, TSPAN31, TSPAN32, TSPAN33, TSPAN4, TSPAN5, TSPAN6, TSPAN9, TSPYL1, TSPYL2, TSPYL4, TSR1, TSR2, TSR3, TSSC4, TSSK3, TSSK6, TST, TSTD1, TSTD2, TTBK2, TTC12, TTC13, TTC16, TTC17,
TTC19, TTC21A, TTC21B, TTC23, TTC23L, TTC27, TTC28, TTC29, TTC3, TTC31, TTC32, TTC33, TTC34, TTC38, TTC39A, TTC39B, TTC39C, TTC4, TTC5, TTC6, TTC7A, TTC8, TTC9B, TTC9C, TTF2,
TTI1, TTI2, TTK, TTL, TTLL1, TTLL11, TTLL12, TTLL13, TTLL3, TTLL4, TTLL5, TTLL6, TTLL9, TTYH1, TTYH2, TTYH3, TUB, TUBA1A, TUBA1B, TUBA1C, TUBA4A, TUBB, TUBB2A, TUBB2B, TUBB3,
TUBB4A, TUBB4B, TUBD1, TUBG1, TUBG2, TUBGCP2, TUBGCP3, TUBGCP6, TUFM, TUFT1, TULP2, TULP3, TULP4, TUSC1, TUSC2, TUSC3, TUT1, TUT4, TUT7, TVP23B, TVP23C, TWF2, TWIST1, TWIST2, TWSG1,
TXLNA, TXLNG, TXN, TXN2, TXNDC11, TXNDC12, TXNDC15, TXNDC16, TXNDC17, TXNDC5, TXNDC9, TXNIP, TXNL1, TXNL4A, TXNL4B, TXNRD1, TXNRD2, TXNRD3, TYK2, TYMP, TYMS, TYRO3, TYSND1, TYW1, TYW1B,
TYW2, TYW3, TYW5, TZMP1, U2AF1L4, U2AF2, U2SURP, UACA, UAP1, UAP1L1, UBA1, UBA2, UBA52, UBA6, UBAC1, UBAC2, UBALD1, UBALD2, UBAP1, UBAP1L, UBAP2, UBAP2L, UBASH3B, UBB, UBC,
UBE2A, UBE2B, UBE2C, UBE2D1, UBE2D2, UBE2D3, UBE2D4, UBE2E1, UBE2E3, UBE2F, UBE2F-SCLY, UBE2G1, UBE2G2, UBE2H, UBE2I, UBE2J1, UBE2J2, UBE2K, UBE2L3, UBE2L5, UBE2L6, UBE2M, UBE2O, UBE2Q1, UBE2Q2,
UBE2R2, UBE2S, UBE2T, UBE2V1, UBE2V2, UBE2W, UBE2Z, UBE3A, UBE3B, UBE3C, UBE3D, UBE4A, UBE4B, UBFD1, UBIAD1, UBL3, UBL4A, UBL5, UBL7, UBN1, UBOX5, UBP1, UBQLN2, UBQLN4, UBR1,
UBR2, UBR3, UBR4, UBR5, UBR7, UBTD1, UBTD2, UBTF, UBXN1, UBXN2A, UBXN2B, UBXN4, UBXN6, UBXN7, UBXN8, UCHL5, UCK1, UCK2, UCKL1, UCN, UCP1, UCP2, UEVLD, UFD1, UFL1,
UFM1, UFSP1, UFSP2, UGCG, UGDH, UGGT1, UGGT2, UGP2, UGT3A2, UGT8, UHRF1, UHRF2, UIMC1, ULBP1, ULBP2, ULBP3, ULK1, ULK2, ULK3, ULK4, UMAD1, UMPS, UNC119, UNC119B, UNC13A,
UNC13B, UNC13D, UNC45A, UNC50, UNC5A, UNC5B, UNC5C, UNC5CL, UNC5D, UNC79, UNC80, UNC93B1, UNCX, UNG, UNK, UNKL, UPF2, UPF3A, UPF3B, UPK2, UPK3B, UPK3BL1, UPP1, UPP2, UPRT,
UQCC1, UQCC2, UQCC3, UQCC4, UQCC5, UQCC6, UQCR10, UQCR11, UQCRB, UQCRC1, UQCRH, UQCRQ, URB1, URB2, URGCP, URGCP-MRPS24, URI1, URM1, UROD, UROS, USB1, USE1, USF1, USF3, USH1C,
USH1G, USHBP1, USO1, USP1, USP10, USP11, USP12, USP13, USP14, USP15, USP16, USP19, USP2, USP20, USP21, USP22, USP24, USP25, USP27X, USP28, USP3, USP30, USP31, USP32, USP33,
USP34, USP35, USP36, USP37, USP38, USP39, USP4, USP40, USP42, USP43, USP44, USP45, USP46, USP47, USP48, USP49, USP5, USP51, USP53, USP54, USP6NL, USP7, USP8, USP9X, USPL1,
UST, UTF1, UTP11, UTP14A, UTP15, UTP18, UTP20, UTP23, UTP25, UTP3, UTP4, UTP6, UTRN, UTS2B, UVRAG, UVSSA, UXS1, UXT, VAC14, VAMP1, VAMP2, VAMP3, VAMP4, VAMP7, VAMP8,
VANGL1, VANGL2, VAPA, VAPB, VARS1, VARS2, VASH2, VASN, VASP, VAT1, VAT1L, VAV1, VAV2, VAV3, VAX2, VBP1, VCAN, VCF1, VCL, VCP, VCPIP1, VCPKMT, VDAC1, VDAC2, VDAC3,
VDR, VEGFA, VEGFB, VEZF1, VEZT, VGF, VGLL2, VGLL3, VGLL4, VHL, VILL, VIM, VIPAS39, VIPR1, VIPR2, VIRMA, VKORC1L1, VLDLR, VMA12, VMA22, VMAC, VMP1, VOPP1, VPS11, VPS13A,
VPS13B, VPS13C, VPS13D, VPS16, VPS18, VPS25, VPS26A, VPS26B, VPS26C, VPS28, VPS29, VPS33A, VPS33B, VPS35, VPS35L, VPS36, VPS37A, VPS37B, VPS37C, VPS37D, VPS39, VPS45, VPS4A, VPS4B, VPS50,
VPS51, VPS52, VPS72, VPS8, VPS9D1, VRK1, VRK2, VRK3, VRTN, VSIG10, VSIG10L, VSIR, VSNL1, VSTM2A, VSTM2B, VSTM2L, VTA1, VTI1A, VTI1B, VTN, VWA3B, VWA5A, VWA5B2, VWA7, VWA8,
WAC, WAPL, WARS1, WARS2, WASF1, WASF2, WASF3, WASHC2A, WASHC2C, WASHC3, WASHC4, WASHC5, WASL, WBP1, WBP11, WBP1L, WBP2, WBP2NL, WBP4, WDCP, WDFY1, WDFY2, WDFY3, WDHD1, WDR1,
WDR11, WDR12, WDR13, WDR17, WDR18, WDR19, WDR20, WDR24, WDR25, WDR26, WDR27, WDR3, WDR31, WDR36, WDR37, WDR38, WDR4, WDR41, WDR43, WDR44, WDR45, WDR45B, WDR46, WDR47, WDR48,
WDR5, WDR53, WDR54, WDR55, WDR59, WDR5B, WDR6, WDR62, WDR70, WDR73, WDR74, WDR75, WDR76, WDR77, WDR81, WDR82, WDR83, WDR83OS, WDR86, WDR87, WDR89, WDR90, WDR91, WDR93, WDSUB1,
WDTC1, WEE1, WFDC2, WFDC3, WFS1, WHAMM, WHR1, WHRN, WIF1, WIPF1, WIPF2, WIPF3, WIPI1, WIPI2, WIZ, WLS, WNK1, WNK2, WNK3, WNT1, WNT10A, WNT10B, WNT11, WNT16, WNT2B,
WNT4, WNT5A, WNT5B, WNT6, WNT7B, WNT9A, WNT9B, WRAP53, WRAP73, WRN, WRNIP1, WSB1, WSB2, WT1, WTAP, WTIP, WWC1, WWC2, WWC3, WWOX, WWP1, WWP2, WWTR1, XAB2, XBP1,
XIAP, XKR6, XKR9, XKRX, XPC, XPNPEP1, XPNPEP3, XPO1, XPO5, XPO6, XPO7, XPOT, XPR1, XRCC2, XRCC3, XRCC4, XRCC5, XRCC6, XRN1, XRN2, XRRA1, XTBD1, XXYLT1, XYLB, XYLT1,
XYLT2, YAE1, YAF2, YAP1, YARS1, YARS2, YBEY, YBX1, YBX2, YBX3, YDJC, YEATS2, YEATS4, YES1, YIF1A, YIF1B, YIPF1, YIPF2, YIPF3, YIPF4, YIPF5, YJU2, YJU2B, YKT6, YME1L1,
YOD1, YPEL1, YPEL2, YPEL3, YPEL4, YPEL5, YRDC, YTHDC1, YTHDF1, YTHDF2, YTHDF3, YWHAB, YWHAE, YWHAG, YWHAH, YWHAQ, YWHAZ, YY1, YY1AP1, ZAR1L, ZBED11, ZBED4, ZBED5, ZBED6, ZBED8,
ZBED8L, ZBTB1, ZBTB10, ZBTB11, ZBTB12, ZBTB14, ZBTB17, ZBTB18, ZBTB2, ZBTB20, ZBTB21, ZBTB22, ZBTB24, ZBTB25, ZBTB26, ZBTB3, ZBTB32, ZBTB33, ZBTB34, ZBTB35, ZBTB37, ZBTB39, ZBTB4, ZBTB40, ZBTB41,
ZBTB42, ZBTB43, ZBTB44, ZBTB45, ZBTB48, ZBTB49, ZBTB5, ZBTB6, ZBTB7A, ZBTB7B, ZBTB7C, ZBTB8A, ZBTB8B, ZBTB9, ZC2HC1A, ZC2HC1C, ZC3H10, ZC3H11A, ZC3H11D, ZC3H12A, ZC3H12C, ZC3H13, ZC3H14, ZC3H15, ZC3H18,
ZC3H3, ZC3H4, ZC3H6, ZC3H7A, ZC3H7B, ZC3H8, ZC3HAV1, ZC3HC1, ZCCHC10, ZCCHC12, ZCCHC14, ZCCHC17, ZCCHC2, ZCCHC24, ZCCHC4, ZCCHC7, ZCCHC8, ZCCHC9, ZCRB1, ZCWPW1, ZCWPW2, ZDBF2, ZDHHC12, ZDHHC13, ZDHHC14,
ZDHHC16, ZDHHC17, ZDHHC18, ZDHHC2, ZDHHC20, ZDHHC21, ZDHHC22, ZDHHC23, ZDHHC24, ZDHHC3, ZDHHC4, ZDHHC5, ZDHHC6, ZDHHC7, ZDHHC8, ZDHHC9, ZEB1, ZER1, ZFAND1, ZFAND2A, ZFAND2B, ZFAND3, ZFAND4, ZFAND5, ZFAND6,
ZFAT, ZFC3H1, ZFHX2, ZFP1, ZFP28, ZFP30, ZFP36, ZFP36L1, ZFP36L2, ZFP37, ZFP41, ZFP42, ZFP62, ZFP64, ZFP69, ZFP69B, ZFP82, ZFP90, ZFP91, ZFP91-CNTF, ZFPL1, ZFPM1, ZFPM2, ZFR2, ZFTA,
ZFTRAF1, ZFY, ZFYVE1, ZFYVE16, ZFYVE19, ZFYVE21, ZFYVE26, ZFYVE27, ZGPAT, ZGRF1, ZHX1, ZHX1-C8orf76, ZHX2, ZHX3, ZIC1, ZIC2, ZIC4, ZKSCAN1, ZKSCAN2, ZKSCAN3, ZKSCAN5, ZKSCAN7, ZKSCAN8, ZMAT1, ZMAT2,
ZMAT5, ZMIZ1, ZMIZ2, ZMPSTE24, ZMYM1, ZMYM2, ZMYM3, ZMYM4, ZMYM5, ZMYM6, ZMYND10, ZMYND11, ZMYND12, ZMYND15, ZMYND19, ZMYND8, ZNF10, ZNF100, ZNF101, ZNF106, ZNF112, ZNF117, ZNF12, ZNF121, ZNF133,
ZNF134, ZNF136, ZNF138, ZNF14, ZNF140, ZNF141, ZNF142, ZNF143, ZNF146, ZNF148, ZNF154, ZNF155, ZNF16, ZNF160, ZNF165, ZNF169, ZNF174, ZNF175, ZNF177, ZNF18, ZNF180, ZNF181, ZNF182, ZNF184, ZNF189,
ZNF19, ZNF195, ZNF20, ZNF200, ZNF205, ZNF207, ZNF211, ZNF213, ZNF214, ZNF215, ZNF217, ZNF219, ZNF221, ZNF223, ZNF224, ZNF225, ZNF229, ZNF23, ZNF233, ZNF234, ZNF236, ZNF239, ZNF24, ZNF25, ZNF250,
ZNF251, ZNF253, ZNF254, ZNF256, ZNF26, ZNF260, ZNF263, ZNF264, ZNF266, ZNF267, ZNF268, ZNF273, ZNF274, ZNF275, ZNF276, ZNF277, ZNF280B, ZNF280C, ZNF280D, ZNF281, ZNF282, ZNF283, ZNF284, ZNF285, ZNF286A,
ZNF286B, ZNF292, ZNF296, ZNF3, ZNF30, ZNF300, ZNF302, ZNF304, ZNF311, ZNF316, ZNF317, ZNF318, ZNF319, ZNF320, ZNF321P, ZNF322, ZNF324, ZNF324B, ZNF326, ZNF329, ZNF331, ZNF333, ZNF335, ZNF337, ZNF33A,
ZNF33B, ZNF34, ZNF341, ZNF343, ZNF345, ZNF346, ZNF347, ZNF350, ZNF354A, ZNF354B, ZNF354C, ZNF358, ZNF362, ZNF365, ZNF367, ZNF382, ZNF383, ZNF384, ZNF385A, ZNF385C, ZNF391, ZNF394, ZNF395, ZNF396, ZNF397,
ZNF398, ZNF407, ZNF408, ZNF410, ZNF414, ZNF416, ZNF418, ZNF419, ZNF420, ZNF423, ZNF425, ZNF426, ZNF428, ZNF43, ZNF430, ZNF431, ZNF432, ZNF433, ZNF436, ZNF438, ZNF44, ZNF440, ZNF441, ZNF442, ZNF443,
ZNF444, ZNF446, ZNF449, ZNF45, ZNF451, ZNF460, ZNF461, ZNF462, ZNF467, ZNF470, ZNF471, ZNF473, ZNF474, ZNF48, ZNF480, ZNF486, ZNF487, ZNF488, ZNF490, ZNF491, ZNF493, ZNF497, ZNF500, ZNF501, ZNF502,
ZNF503, ZNF506, ZNF507, ZNF510, ZNF511, ZNF511-PRAP1, ZNF512, ZNF513, ZNF514, ZNF516, ZNF517, ZNF518A, ZNF518B, ZNF519, ZNF521, ZNF524, ZNF525, ZNF526, ZNF527, ZNF529, ZNF536, ZNF540, ZNF543, ZNF544, ZNF546,
ZNF547, ZNF549, ZNF550, ZNF551, ZNF552, ZNF554, ZNF555, ZNF557, ZNF558, ZNF559, ZNF561, ZNF562, ZNF563, ZNF564, ZNF565, ZNF566, ZNF567, ZNF568, ZNF569, ZNF57, ZNF570, ZNF574, ZNF575, ZNF576, ZNF579,
ZNF580, ZNF581, ZNF582, ZNF584, ZNF585A, ZNF585B, ZNF586, ZNF589, ZNF592, ZNF593, ZNF594, ZNF596, ZNF598, ZNF599, ZNF600, ZNF605, ZNF607, ZNF608, ZNF609, ZNF610, ZNF611, ZNF613, ZNF615, ZNF616, ZNF620,
ZNF621, ZNF622, ZNF623, ZNF624, ZNF625, ZNF625-ZNF20, ZNF626, ZNF627, ZNF628, ZNF629, ZNF630, ZNF638, ZNF639, ZNF641, ZNF644, ZNF646, ZNF649, ZNF652, ZNF653, ZNF654, ZNF655, ZNF66, ZNF664, ZNF665, ZNF667,
ZNF668, ZNF669, ZNF670, ZNF670-ZNF695, ZNF671, ZNF672, ZNF677, ZNF678, ZNF681, ZNF682, ZNF687, ZNF688, ZNF689, ZNF69, ZNF691, ZNF692, ZNF695, ZNF696, ZNF697, ZNF699, ZNF7, ZNF70, ZNF700, ZNF701, ZNF703,
ZNF706, ZNF707, ZNF708, ZNF709, ZNF710, ZNF713, ZNF714, ZNF717, ZNF718, ZNF721, ZNF724, ZNF726, ZNF732, ZNF736, ZNF737, ZNF74, ZNF740, ZNF746, ZNF747, ZNF749, ZNF75A, ZNF75D, ZNF76, ZNF761, ZNF763,
ZNF764, ZNF765, ZNF766, ZNF768, ZNF77, ZNF770, ZNF771, ZNF774, ZNF775, ZNF776, ZNF777, ZNF778, ZNF780A, ZNF782, ZNF783, ZNF784, ZNF785, ZNF786, ZNF787, ZNF788P, ZNF789, ZNF79, ZNF790, ZNF791, ZNF792,
ZNF793, ZNF799, ZNF8, ZNF800, ZNF804B, ZNF805, ZNF808, ZNF81, ZNF813, ZNF814, ZNF816, ZNF821, ZNF823, ZNF829, ZNF83, ZNF830, ZNF836, ZNF837, ZNF839, ZNF84, ZNF841, ZNF844, ZNF845, ZNF846, ZNF85,
ZNF850, ZNF860, ZNF865, ZNF875, ZNF878, ZNF879, ZNF880, ZNF888, ZNF891, ZNF91, ZNF92, ZNF93, ZNFX1, ZNG1A, ZNG1B, ZNG1C, ZNG1E, ZNHIT1, ZNHIT2, ZNHIT3, ZNHIT6, ZNRD2, ZNRF1, ZNRF2, ZNRF3,
ZP3, ZRANB2, ZRANB3, ZSCAN1, ZSCAN10, ZSCAN12, ZSCAN16, ZSCAN18, ZSCAN2, ZSCAN20, ZSCAN21, ZSCAN23, ZSCAN25, ZSCAN29, ZSCAN30, ZSCAN31, ZSCAN32, ZSCAN5A, ZSCAN9, ZSWIM1, ZSWIM3, ZSWIM4, ZSWIM6, ZSWIM7, ZSWIM8,
ZSWIM9, ZW10, ZWILCH, ZXDC, ZYG11A, ZYG11B, ZYX, ZZEF1, ZZZ3
